# sulfinpyrazone CTD 00006807

Organism: Homo sapiens
Source: Enrichr library DSigDB
Set type: genes related to a drug: targets, kinase assay hits, perturbation signatures and literature links
Resource: http://tanlab.ucdenver.edu/DSigDB/DSigDBv1.0/

Genes (20):
- ABCB1 (ATP binding cassette subfamily B member 1)
- ABCB11 (ATP binding cassette subfamily B member 11)
- ABCC1 (ATP binding cassette subfamily C member 1 (ABCC1 blood group))
- ABCC2 (ATP binding cassette subfamily C member 2)
- ALDH1A1 (aldehyde dehydrogenase 1 family member A1)
- CYP2B6 (cytochrome P450 family 2 subfamily B member 6)
- CYP2C8 (cytochrome P450 family 2 subfamily C member 8)
- CYP2C9 (cytochrome P450 family 2 subfamily C member 9)
- CYP3A4 (cytochrome P450 family 3 subfamily A member 4)
- EHMT2 (euchromatic histone lysine methyltransferase 2)
- FPR1 (formyl peptide receptor 1)
- GSTM1 (glutathione S-transferase mu 1)
- GSTP1 (glutathione S-transferase pi 1)
- HPGD (15-hydroxyprostaglandin dehydrogenase)
- ITGA4 (integrin subunit alpha 4)
- KDM4E (lysine demethylase 4E)
- NR1I2 (nuclear receptor subfamily 1 group I member 2)
- PRMT1 (protein arginine methyltransferase 1)
- SLC22A12 (solute carrier family 22 member 12)
- VDR (vitamin D receptor)
